CDCA7L (Homo sapiens): relations recorded in MSigDB transcription factor motif sets

CDCA7L has its expression controlled by NKX2-1; PAX2; SP1.